Organism: Caenorhabditis elegans
Source: Gene Ontology annotations
Aspect: cellular component
Evidence codes: IEA electronic annotation; ISS sequence or structural similarity

Genes annotated directly (2):
- nmrk-1: part of, IEA
- moc-6: part of, ISS; IEA

GO term: molybdopterin synthase complex
A heterotetrameric protein complex that catalyses sulfur transfer from the sulfur carrier subunit of molybdopterin synthase to precursor Z to synthesize molybdopterin as part of molybdopterin cofactor (Moco) biosynthesis. In E. coli the subunits are MoaE and MoaD; in human, MOCS2B and MOCS2A. Moco biosynthesis and its constituent molecules are evolutionarily conserved.
Identifier: GO:1990140
Synonyms: molybdopterin converting factor complex; MPT synthase complex
Parent terms: is a sulfurtransferase complex
